Organism: Homo sapiens
Source: DIANA-TarBase v9

Genes raised by the microRNA, by Western Blot (1):
FN1

Targets supported by CLASH (3):
ZC3H7B ZNF638 MTMR3

Targets supported by CLASH, HITS-CLIP (3):
- KIAA0232 (KIAA0232)
- NUP153 (nucleoporin 153)
- PTP4A1 (protein tyrosine phosphatase 4A1)

Targets supported by HITS-CLIP (183):
GFRA1, ENSG00000288894, RARS1, RND1, NEGR1, AP1G1, PCDHGA10, ZNF189, SESN1, BAG3, TEX2, DNMT1, MSH6, MYH9, LRBA, GABPA, DSCAM, CUL3, ETV1, CSNK1G1, RAB2A, RBM14-RBM4, HDAC1, TMEM168, MAP4,
DCAF7, PCDHGA3, STXBP5, DNAJC13, MTCH2, DHX40, PCDHGA5, LSR, JPH2, MMP16, ARRDC3, PDGFA, HYAL2, PBRM1, INPPL1, IER5, CNOT3, PRRC2B, PCDHGA12, L3MBTL2, PTAFR, RHPN2, GPR22, ECPAS, KIF2A,
TNS1, FAT4, ST8SIA3, EPHA4, TENT5C, DCHS1, DCUN1D4, ENSG00000282218, CASZ1, EML2, ZC3H4, PCDHGB1, PCDHGA4, PCDHGB3, FXR2, TMEM43, ZNF622, CREB3L1, ELL2, HYPK, XPO7, GRM5, DENND6B, ZNF354C, THRA,
UBQLN1, PCDHGA11, TYRO3, PCDHGA8, TASOR, TAOK1, PCDHGC5, ENSG00000288699, MEX3D, OSR2, EXOC2, PTPN1, PHF14, GRIN1, NUDT3, DDHD1, KDM1A, GLRX3, TBC1D1, IFITM10, FBLN1, PURB, ZC3H14, GRIA2, AGO4,
CNPPD1, TEFM, HAPLN2, MAPK1IP1L, PCDHGA9, RGMB, PHF3, MYCBP2, PIK3CA, PCM1, PSMC4, PGAP4, MAN2A1, PCDHGA7, PCDHGB4, DNAJA1, FZD6, FEZF2, HAPSTR1, VAT1L, MAOB, COL12A1, TRIP11, COPG1, XRCC5,
GART, CREM, TMEM8B, BAIAP2, NDRG4, SLF2, RND3, PCDHGA2, KIF1A, SLC19A2, PCDHGA1, TTN, TECPR2, PSMA7, ACTN2, EPS8, USP48, RPS10-NUDT3, PCDHGB6, TENM3, ZNF281, PCDHGB7, ZNF70, LMAN1, UBASH3B,
PCDHGA6, SLC25A28, SUV39H2, ATL2, CARS1, TRIAP1, SMURF2, MARS1, PCDHGB2, MAP1A, SKIL, ZDHHC9, PCDHGC4, RHOBTB3, MAF, ENSG00000250644, KIF3A, HSP90AB1, ATRX, TRIR, ERAL1, KPNA4, DECR1, MTMR2, PCDHGC3,
MSL1, AACS, GATA3, PTPN4, SPAG9, OGDH, PCDHGB5, RYR2

Targets supported by HITS-CLIP, PAR-CLIP (31):
- VCP (valosin containing protein)
- CELSR2 (cadherin EGF LAG seven-pass G-type receptor 2)
- MED13L (mediator complex subunit 13L)
- WNK1 (WNK lysine deficient protein kinase 1)
- LGR4 (leucine rich repeat containing G protein-coupled receptor 4)
- WTAP (WT1 associated protein)
- LOC128125822 (uncharacterized LOC128125822)
- TOP3A (DNA topoisomerase III alpha)
- DDB1 (damage specific DNA binding protein 1)
- SC5D (sterol-C5-desaturase)
- KMT2A (lysine methyltransferase 2A)
- C1QBP (complement C1q binding protein)
- CIC (capicua transcriptional repressor)
- KDM5A (lysine demethylase 5A)
- AP1B1 (adaptor related protein complex 1 subunit beta 1)
- CAND1 (cullin associated and neddylation dissociated 1)
- NR2F1 (nuclear receptor subfamily 2 group F member 1)
- TMEM25 (transmembrane protein 25)
- CPSF7 (cleavage and polyadenylation specific factor 7)
- CALM3 (calmodulin 3)
- CHD8 (chromodomain helicase DNA binding protein 8)
- CASK (calcium/calmodulin dependent serine protein kinase)
- EIF3M (eukaryotic translation initiation factor 3 subunit M)
- COPA (coat protein complex I subunit alpha)
- SF3B2 (splicing factor 3b subunit 2)
- SON (SON DNA and RNA binding protein)
- HERC1 (HECT and RLD domain containing E3 ubiquitin protein ligase family member 1)
- PLEC (plectin)
- DSP (desmoplakin)
- RFC4 (replication factor C subunit 4)
- LARP1 (La ribonucleoprotein 1, translational regulator)

Targets supported by HITS-CLIP, PAR-CLIP, qCLASH (2):
CLTC YAP1

Targets supported by Immunohistochemistry, Luciferase Reporter Assay, Western Blot, qPCR (1):
PTEN

Targets supported by Luciferase Reporter Assay (1):
- PURA (purine rich element binding protein A)

Targets supported by PAR-CLIP (801):
AARS1, ABCF3, ABR, ACBD3, ACE, ACIN1, ACTN4, ADAMTSL2, ADCY3, ADGRA2, ADGRG6, ADGRL1, ADRM1, ADSL, AFDN, AFF1, AGAP3, AGO2, AHDC1, AHNAK, AKAP8, AKAP8L, ALDH1A3, ALKBH5, AMD1,
AMMECR1, AMMECR1L, ANKHD1-EIF4EBP3, ANKIB1, ANKRA2, ANKRD11, ANKRD17, ANKRD52, ANP32B, AP2M1, AP3S2, APH1A, AR, ARF1, ARHGAP29, ARHGAP35, ARHGAP39, ARHGDIA, ARHGEF17, ARHGEF18, ARID1A, ARID4B, ARMC5, ARPC2, ARPC5,
ARPP19, ARRDC1, ASB1, ASF1B, ASS1, ASXL1, ATAD2, ATF6B, ATF7IP, ATG16L1, ATL3, ATP1B1, ATP5F1A, ATP6V0B, ATXN1, ATXN2L, AXL, B4GALNT1, BACC1, BAHD1, BCL2L1, BCL2L13, BCL7A, BCL9L, BCOR,
BCR, BICRAL, BLTP2, BMAL2, BMP2K, BMS1, BOD1L1, BPNT2, BRD2, BRD3, BRK1, BROX, BRPF1, BSG, BTBD3, BUB3, C11orf24, C1orf174, CAB39, CACUL1, CADM1, CAPNS1, CAPRIN1, CARMIL1, CAVIN1,
CCAR2, CCDC134, CCNL1, CCT3, CD164, CD276, CD44, CDC123, CDC20, CDC27, CDK12, CDK16, CDK17, CDK2, CDK5RAP2, CDT1, CELF1, CENPB, CENPO, CFL1, CHAC2, CHD5, CHEK1, CHMP2B, CHST3,
CHUK, CIAO2A, CILK1, CKAP5, CKB, CLDN12, CLIC1, CLK3, CLUH, CMIP, CNOT9, COG1, COPB2, COPS3, COX15, CPEB2, CPSF6, CREB1, CRIM1, CRK, CRTC2, CTCF, CTDSPL2, CTNNBL1, CTNND2,
CTSL, CYB5R1, CYP24A1, DAP, DCAF11, DCLRE1A, DCLRE1B, DCP2, DDI2, DDX4, DDX41, DDX47, DENND1B, DENND4B, DGCR2, DGKD, DHX15, DHX38, DHX8, DIDO1, DISP2, DKK1, DLD, DLGAP4, DNAJA3,
DNAJB1, DNAJB12, DNAJB9, DNAJC16, DOT1L, DTX2, DUSP8, DVL1, DVL2, DYNC1H1, DYNLL1, DYRK1A, E2F8, EAF1, EBNA1BP2, ECSIT, EDC3, EDEM1, EDEM3, EDF1, EEF2, EIF2B4, EIF2S2, EIF3C, EIF4E2,
EIF4G1, EIF4G2, EIF5A, EIF5AL1, ELF1, ELMO1, ELOVL6, ENO1, ENSA, ENTPD5, EP300, EPC1, EPHB4, EPM2AIP1, EPPK1, ERBB3, EREG, ERGIC1, ERLIN1, ERLIN2, ERP29, ESRP2, ETV5, EWSR1, EXO1,
EXOSC7, EZR, F11R, FAM120A, FAM135A, FAM168B, FAM193A, FAM20B, FAM53C, FASN, FASTKD1, FAT1, FAU, FBRSL1, FBXO41, FBXO42, FBXW2, FDPS, FEM1C, FGFR1OP2, FLNC, FMNL1, FMR1, FNDC3A, FNDC3B,
FOS, FOSL1, FOSL2, FOXA1, FOXJ3, FOXK1, FOXM1, FRYL, GAREM2, GATAD2A, GATAD2B, GBA1, GCN1, GID4, GID8, GLDC, GLIS2, GLO1, GNA13, GNAI2, GNL3L, GOLGA3, GPATCH2L, GPI, GPR158,
GPT2, GPX4, GRIN2D, GRWD1, GSDMA, GTF3C2, GTF3C3, GTPBP1, GTPBP10, GUCA1B, GYS1, H1-0, H2BC4, H3-3B, HBP1, HCFC1, HDAC7, HDGF, HERPUD1, HGS, HIPK2, HMGA1, HNRNPA2B1, HNRNPH3, HNRNPU,
HNRNPUL1, HNRNPUL2, HSPA4, HSPA8, HUWE1, HYOU1, ICMT, IER3IP1, IFITM3, IFNGR2, IFRD1, IGF2BP2, IGF2R, ILF3, INCENP, INO80D, INPP5E, INSIG1, IPO7, IPO9, IQSEC1, IRF2BP1, IRF2BP2, IRF2BPL, IRF6,
IRS1, ITGA3, ITGB4, ITPK1, ITPKB, JADE1, JMJD1C, KANSL1, KARS1, KCNH2, KCTD1, KDM5B, KDM5C, KHSRP, KIF13A, KIF1B, KIF20A, KIF26A, KLF16, KLHDC3, KLHL28, KLK6, KMT2C, KPNA1, KTN1,
KXD1, L1CAM, LAMA5, LAMC3, LAMTOR1, LARP1B, LCORL, LDHB, LDLR, LEO1, LHX2, LIMK1, LMAN2, LMNB2, LNPEP, LPGAT1, LRP1, LRP10, LRP12, LRP6, LRRN1, MACF1, MAFB, MAP1B, MAP2K3,
MAP4K3, MAPK6, MAPKAP1, MATR3, MAU2, MAX, MAZ, MCCC2, MCL1, MCM4, MDC1, MECP2, MED1, MED13, MED14, MEF2D, MEGF9, METAP2, METTL14, METTL16, MEX3C, MICAL1, MIDEAS, MIER2, MKI67,
MLLT1, MLXIP, MOB1A, MOB4, MON1B, MPPE1, MPZL1, MRGBP, MRPL38, MRPL4, MRPS33, MRRF, MSANTD7, MSL2, MSN, MT-ND6, MTARC1, MTCL2, MTDH, MTERF1, MTF2, MTMR4, MTPN, MUC5B, MUL1,
MUTYH, MXI1, MYCL, MYL6, MYOF, NAA15, NAA50, NACC1, NAGA, NCBP3, NCOA5, NCOR1, NCSTN, NDC1, NDST1, NDUFB10, NEFL, NEURL4, NFE2L2, NFIX, NFKBIB, NFRKB, NGDN, NIPBL, NME4,
NOLC1, NOP9, NOTCH1, NOTCH2, NPC1, NPM3, NR1H2, NRBP1, NRP1, NRXN3, NSD2, NSF, NUCKS1, NUFIP2, NUMA1, NUP107, NUP205, NUP98, OAT, OAZ2, ONECUT2, OS9, OSBPL3, P4HB, PACSIN2,
PAFAH1B1, PARP4, PATL1, PAX9, PAXIP1, PCDH17, PCDHB6, PCED1A, PCGF2, PDCL, PDE12, PDIA4, PDLIM7, PDZD4, PEA15, PEAR1, PEX11B, PEX26, PEX5, PGAP6, PHB2, PHC3, PHF19, PHF20, PHTF2,
PI4KB, PIEZO1, PIGO, PJA1, PKP1, PKP4, PLCB3, PLCD3, PLEKHG5, PLEKHM1, PLPP1, PLXNB3, POLR1D, POLR2A, POLR2M, POLR3H, POU2F1, PPM1G, PPP1R9B, PPP2CB, PPP6R1, PRKDC, PRPF19, PRPF8, PRR12,
PRRC2A, PSAT1, PSMD11, PSMD2, PSMD7, PSME3, PTBP1, PTPN12, PTPN14, PTPN18, PTPRF, PWWP2A, PXN, QRICH1, RAB11B, RAB11FIP1, RAB11FIP5, RAB30, RAB5C, RACK1, RAD23B, RAD54L2, RAE1, RALGAPB, RALY,
RAN, RANBP10, RANGAP1, RAPGEF1, RBCK1, RBM12, RBM3, RBM39, RBM5, RBM6, RBMXL1, RC3H1, RCOR1, RDX, REEP5, RELA, RFNG, RHEB, RHOA, RHOF, RIMOC1, RIPOR1, RLIM, RMND5A, RNASEK,
RNASET2, RNF10, RNF103, RNF11, RNF220, RNF38, RNGTT, RPL11, RPL26, RPL3, RPL4, RPL8, RPLP2, RPRD1A, RPS15A, RPS2, RPS28, RPS29, RPS5, RPS7, RPTOR, RREB1, RRP12, RSBN1L, RTF1,
RTN4, S100A14, SACK1D, SACK1H, SACS, SAMD4B, SARAF, SBNO2, SDC3, SELENOS, SEMA6A, SENP5, SEPTIN10, SEPTIN6, SEPTIN7, SERINC1, SERP1, SERTAD1, SETD2, SETD5, SEZ6L2, SF3A1, SGPP1, SH3PXD2B, SH3RF1,
SHANK3, SHC1, SKP2, SLAIN2, SLC16A3, SLC35A2, SLC35B2, SLC4A2, SLC50A1, SLC7A1, SLK, SLTM, SMAD3, SMARCA4, SMARCD2, SMC4, SMG6, SMNDC1, SMOX, SMURF1, SND1, SNRNP200, SNX18, SNX27, SOCS7,
SOD2, SORBS3, SP1, SP4, SPATA2, SPEG, SPEN, SPG11, SPINT1, SPNS1, SPOP, SPTBN1, SQSTM1, SRCAP, SREBF1, SRRM2, SSR2, ST3GAL1, ST6GALNAC6, STAG2, STAMBP, STARD7, STK24, STMN1, STOML2,
STX12, SUPT6H, SURF4, SYVN1, TAF1, TAF3, TANC2, TASOR2, TAX1BP3, TBC1D24, TBC1D9B, TCF20, TCF7L2, TCOF1, TELO2, TET2, TEX264, TFEB, TGOLN2, THBS1, TICRR, TIMM44, TIMP4, TLE1, TLN1,
TMBIM6, TMCC1, TMED7, TMEM101, TMEM161A, TMEM205, TMEM209, TMEM259, TMEM50A, TMEM94, TMX3, TNFRSF21, TNPO2, TNRC18, TNRC6B, TNRC6C, TOB2, TPRN, TPT1, TRA2B, TRAF4, TRAFD1, TRAM1, TRAPPC10, TRIM32,
TRIP12, TSLIG3A, TSPAN3, TSPAN31, TTC7A, TTI1, TTL, TTYH1, TUBB, TXNDC5, UBA52, UBAP2L, UBB, UBE2H, UBE2R2, UBE2Z, UBE4A, UBN2, UBQLN4, UBR4, UBR5, UBR7, UCHL1, UNC45A, URM1,
USP19, USP22, VANGL1, VCAN, VCL, VEZF1, VEZT, VGLL4, VIM, VKORC1, VPS28, VPS39, WBP1L, WDR1, WDR4, WDR43, WDR45B, WWTR1, XPO4, XPO6, YBX3, YLPM1, YTHDF3, YWHAG, ZBED6,
ZBTB34, ZBTB38, ZBTB4, ZBTB7B, ZDHHC5, ZFHX3, ZFYVE9, ZMAT3, ZMIZ1, ZMYM1, ZNF292, ZNF335, ZNF43, ZNF431, ZNF449, ZNF516, ZNF574, ZNF592, ZNF618, ZNF629, ZNF652, ZNF655, ZNF687, ZNFX1, ZZEF1,
ZZZ3

Targets supported by PAR-CLIP, qCLASH (5):
CCND1, CLPTM1, KMT2D, RCC2, RPN2

Targets supported by Western Blot (1):
- NOTCH3 (notch receptor 3)

Targets supported by qCLASH (28):
NECTIN1, BUD23, MT-ATP6, RCOR3, LSM4, TUBB4B, TADA1, SLC35F5, HMGB2, H2BC8, SMU1, H1-2, GPATCH3, LIMK2, MDH1, JPT2, PABPC1, ZNF493, TCP1, SSH1, DUSP1, LOC128125816, EEF1G, NDUFC1, EGR1,
PPP1R8, NCEH1, MIGA1

microRNA: hsa-miR-106b-3p
